Organism: Homo sapiens
Source: GenCC gene-disease validity submissions

Genes (1):
- CREBBP (CREB binding lysine acetyltransferase): strong (autosomal dominant, Ambry Genetics); strong (autosomal dominant, Labcorp Genetics (formerly Invitae)) PMID:29460469; definitive (autosomal dominant, G2P) PMID:27311832 PMID:29460469

Disease: Menke-Hennekam syndrome 1
Identifier: MONDO:0020763
